# immunological synapse formation (GO:0001771)

Organism: Mus musculus
Source: miEAA, GO Annotations indirect mature

microRNAs (15):
mmu-miR-10a-5p, mmu-miR-10b-5p, mmu-miR-129-5p, mmu-miR-301b-3p, mmu-miR-344d-3p, mmu-miR-344e-3p, mmu-miR-369-3p, mmu-miR-374b-5p, mmu-miR-410-3p, mmu-miR-466f-3p, mmu-miR-467f, mmu-miR-504-5p, mmu-miR-541-5p, mmu-miR-669f-3p, mmu-miR-686
